regulation of muscle cell differentiation
Xenopus tropicalis, Gene Ontology annotations

Any process that modulates the frequency, rate or extent of muscle cell differentiation.

Identifier: GO:0051147
Parent terms: is a regulation of cell differentiation
Regulates: regulates muscle cell differentiation
Child terms with annotated genes: positive regulation of muscle cell differentiation (8); regulation of striated muscle cell differentiation (10)
Aspect: biological process
Evidence codes: IEA electronic annotation

Genes annotated directly (1):
- myocd (myocardin): acts upstream of or within, IEA

Further genes annotated to more specific terms (10):
- ttn (titin)
- mymk (myomaker, myoblast fusion factor)
- myf6 (myogenic factor 6)
- atp11a (ATPase, class VI, type 11A)
- myf5 (myogenic factor 5)
- myod1 (myogenic differentiation 1)
- fbxo22 (F-box protein 22)
- rbm24 (RNA binding motif protein 24)
- myog (myogenin)
- obscn (obscurin, cytoskeletal calmodulin and titin-interacting RhoGEF)
